# Keppen-Lubinsky Syndrome

Organism: Homo sapiens
Source: Rat Genome Database disease ontology annotations
Evidence codes: IAGP association of genotype and phenotype

A very rare disorder characterized by severely delayed psychomotor development, hypertonia, hyperreflexia, generalized lipodystrophy giving an aged appearance, and characteristic dysmorphic features, including microcephaly, prominent eyes, narrow nasal bridge, and open mouth. (OMIM)

Genes annotated directly (1):
- KCNJ6 (potassium inwardly rectifying channel subfamily J member 6): IAGP from ClinVar; IAGP from OMIM; IAGP from ClinVar PMID:25741868

Identifier: DOID:9007674
Synonyms: KPLBS
Parent terms: is a intellectual disability; is a syndrome; is a lipodystrophy; is a Facies; is a Multiple Abnormalities; is a Developmental Disabilities; is a Psychomotor Disorders; is a Craniofacial Abnormalities
